Gene list: spag11b
Species: Homo sapiens
Database: Harmonizome dataset GeneRIF Biological Term Annotations
Description: sperm associated antigen 11B. This gene encodes several androgen-dependent, epididymis-specific secretory proteins. The specific functions of these proteins have not been determined, but they are thought to be involved in sperm maturation. Some of the isoforms contain regions of similarity to beta-defensins, a family of antimicrobial peptides. The gene is located on chromosome 8p23 near the defensin gene cluster. Alternative splicing of this gene results in seven transcript variants encoding different isoforms. Two different N-terminal and five different C-terminal protein sequences are encoded by the splice variants. Two additional variants have been described, but their full length sequences have not been determined. [provided by RefSeq, Jul 2008] (NCBI Entrez Gene Database, 10407)
Set type: biological term
Association: gene-biological term associations from literature-supported statements describing functions of genes
Measurement: association by literature curation

Genes (2):
- SPAG11B (sperm associated antigen 11B)
- TEX101 (testis expressed 101)
